microRNA set: C19orf54
Species: Homo sapiens
Database: miEAA, NPInter mature

microRNAs (4):
- hsa-miR-125b-5p
- hsa-miR-16-1-3p
- hsa-miR-185-3p
- hsa-miR-769-3p
